Organism: Homo sapiens
Source: miEAA, miRWalk GO mature

microRNAs (79):
hsa-let-7a-5p hsa-let-7b hsa-let-7b-5p hsa-miR-1-3p hsa-miR-101-3p hsa-miR-103a-3p hsa-miR-107 hsa-miR-10a-5p hsa-miR-10b-5p hsa-miR-122-5p hsa-miR-124-3p hsa-miR-125b-5p hsa-miR-128-3p hsa-miR-129-5p hsa-miR-1303 hsa-miR-130b-3p hsa-miR-133b hsa-miR-137-3p hsa-miR-138-5p hsa-miR-145-5p hsa-miR-148a-3p hsa-miR-155-5p hsa-miR-15b-5p hsa-miR-16-5p hsa-miR-185-5p
hsa-miR-191-5p hsa-miR-192-5p hsa-miR-193a-3p hsa-miR-193b-3p hsa-miR-195-5p hsa-miR-196b-5p hsa-miR-197-3p hsa-miR-19b-3p hsa-miR-203a-3p hsa-miR-20a-5p hsa-miR-21-5p hsa-miR-210-3p hsa-miR-215-5p hsa-miR-218-5p hsa-miR-22-3p hsa-miR-222-3p hsa-miR-23b-3p hsa-miR-24-3p hsa-miR-25-3p hsa-miR-26a-5p hsa-miR-26b-5p hsa-miR-27b-3p hsa-miR-29a-3p hsa-miR-29b-2-5p hsa-miR-29b-3p
hsa-miR-29c-3p hsa-miR-302a-3p hsa-miR-302d-3p hsa-miR-30a-3p hsa-miR-31-5p hsa-miR-320a-3p hsa-miR-324-5p hsa-miR-335-5p hsa-miR-34a-5p hsa-miR-34b-3p hsa-miR-34b-5p hsa-miR-34c-5p hsa-miR-361-5p hsa-miR-373-3p hsa-miR-376a-3p hsa-miR-423-3p hsa-miR-424-5p hsa-miR-449a hsa-miR-449b-5p hsa-miR-503-5p hsa-miR-590-3p hsa-miR-615-3p hsa-miR-663a hsa-miR-744-5p hsa-miR-766-3p
hsa-miR-877-3p hsa-miR-885-5p hsa-miR-92a-3p hsa-miR-98-5p

microRNA set: GO0004693 cyclin dependent protein kinase activity
